McKusick-Kaufman syndrome
Rattus norvegicus, Rat Genome Database disease ontology annotations

A syndrome characterized by neonatal onset of genitourinary malformations, especially hydrometrocolpos, polydactyly, and, more rarely, heart or gastrointestinal malformations that has material basis in homozygous or compound heterozygous mutation in MKKS on 20p12.2.

Identifier: DOID:0111255
Synonyms: HMCS; hydrometrocolpos, postaxial polydactyly, and congenital heart malformation; hydrometrocolpos-postaxial polydactyly syndrome; hydrometrocolpos syndrome; MKKS
Parent terms: is a autosomal recessive disease; is a polydactyly; is a congenital heart disease; is a syndrome; is a uterine disease; is a Hydrocolpos; is a Multiple Abnormalities
Evidence codes: ISO sequence orthology

Genes annotated directly (1):
- Mkks (MKKS centrosomal shuttling protein): ISO from CTD; ISO from OMIM; ISO from ClinVar PMID:10802661
